ZNF682 (zinc finger protein 682)
Homo sapiens, ChEA3 tissue library, heart

Content: genes co-expressed with the factor in samples of this tissue

Co-expressed genes (300):
NR2C1, ZNF195, ERI2, SLC38A1, ASF1A, GUF1, PPP1CC, PPP4R3A, VEZF1, KIAA1143, MSL2, TADA1, NUP153, ZNF92, USP7, DCLRE1A, RBM12, GPBP1, ZNF138, CCNT2, MED17, LIN54, KLHL23, MCM8, ZNF606,
TEFM, C5orf22, WDR20, TFAM, RFC3, RRP15, RBM27, U2SURP, PRMT3, ZNF43, CSE1L, KANSL2, ATL2, NUP155, ABHD17B, SACM1L, DDX18, OTUD3, SP1, ARMC1, MTNAP1, MPHOSPH9, CPSF6, SLX4IP, MRPL42,
DDX52, CRKL, BPNT2, KMT5B, POLR3F, RMI1, LRPPRC, SNRNP48, MAP2K4, MTPAP, TAF9B, ZNF207, MIS12, HAT1, ANGEL2, CTCF, EPC2, ZSCAN29, ZNF708, NUP160, LONRF1, INTS2, ABI2, ARID2, ZIK1,
DENND11, DCPH1, SUDS3, ZBTB6, ARMC8, ZNF85, ORC2, ZNF681, BMPR1A, REST, NDC1, PROM1, PWWP2A, TLK2, TOPBP1, PRIM1, SNX5, LRRC40, FAM169A, TRMT11, ZSCAN9, EIF4G2, DSC2, ZSCAN12, FLVCR1,
TTI1, SENP2, MEIOC, ZNF776, CELF1, ZNF678, RBM28, PDSS1, ZNF107, CBR4, NEMP1, STOX1, SELENOI, DERA, ZNF577, WDR35, LARS1, SLC16A9, MRS2, USP51, ZNF134, STRBP, ICE2, RARB, MTRF1,
SMC3, SECISBP2, GEN1, MAPK8, NUP50, EDARADD, RBM26, ZSCAN25, BLM, BTF3L4, CEP95, SUV39H2, WDFY2, BAZ1B, FASTKD3, AASDH, RAD1, CPAP, DNA2, RFXAP, AGO1, PCGF6, UBE2G1, SMARCAD1, FAM135A,
RNF38, SPIN1, THAP12, VN1R81P, ZNF480, FUBP1, POLR2D, SFPQ, MEIS1, CCDC138, DUS4L, LIFR, XRCC5, FOXJ3, ATP6V0A2, TSEN15, RCBTB1, ZSCAN21, TNRC6A, ZNF35, DZIP3, CDC23, RNF34, PCDH7, RPAP3,
GCNT2, MTF2, RNGTT, CYB5D1, MAPK1IP1L, FMR1, ZBTB24, HEATR6, WDR75, ANP32E, MFHAS1, ZNF644, MARCHF6, WAPL, PLAA, RFC5, ZGRF1, MRPL3, ALG6, MED20, PIGC, ANAPC7, PSTK, CSTF1, EXOSC8,
KDM6A, TMED8, LARP1B, TRMT13, ZNF93, POLE, SCML2, LSM14A, E2F5, JADE3, RAD21, TEAD1, TMEM69, PBX3, LGR4, ZNF254, SRSF3, SPTSSB, RBL1, THOC1, ALG8, PHAF1, CASD1, GREB1L, WBP11,
RFWD3, AC069282.6, GRK3, MEX3C, GNAL, LIN52, RNF138, ZNF770, RPRD1A, HAUS6, DYRK1A, ZNF124, ZNF714, YIPF6, ZNF33A, HSF2, MED21, TTC17, ZNF721, POLG2, NUP58, CSRNP2, IPO7, VEZT, CCDC77,
BRAP, ING3, CNOT9, FIRRM, ZNF732, RMP64, SENP1, TOMM20, NUDT16L2P, PRP4K, C4orf46, ZRANB2, ZDHHC17, SRSF2, POGK, TDG, ZNF551, ANAPC1, NUDT21, YEATS4, SIRT1, ZNF730, CSNK2A2, ZBED8L, HELLS,
ESCO1, SMC1A, POLR2B, C9orf72, HNRNPR, USP46, PANK1, YOD1, ITGB3BP, ICE1, CRNKL1, KIAA0753, C1orf52, ADAM22, RPP30, CCNJ, ARHGAP19, SRSF7, RNF168, EIF5, RBAK, ZNF507, SLC35B4, ARL14EP, YAE1
